Gene list: thoracolumbar scoliosis
Species: Homo sapiens
Database: Harmonizome dataset HPO Gene-Disease Associations
Link: http://compbio.charite.de/hpoweb/showterm?id=HP:0002944
Set type: phenotype
Association: gene-phenotype associations by mapping disease genes to disease phenotypes
Measurement: association by data aggregation

Genes (10):
NIN, COL2A1, PAPSS2, PIEZO2, ROBO3, MGAT2, ROR2, GNPTAB, CLCF1, COL6A2
